Organism: Homo sapiens
Source: Enrichr library DepMap WG CRISPR Screens Broad CellLines 2019
Set type: genes whose CRISPR knockout reduces the fitness of a cancer cell line
Resource: https://depmap.org/

Genes (351):
SMG8, VPS4A, DUSP3, TRNAU1AP, AAAS, LARP4, DDA1, AHCYL1, H2BC15, RNASEH2A, FZD5, SMARCA4, CYLD, MBTD1, XPOT, STK11, USE1, HLA-A, DNMT1, DDI2, GPR179, CHKA, COA5, PGM3, EPC2,
SREBF1, OGFR, CTNND1, COQ5, XRCC1, MED25, NDUFA9, NPM3, NDUFS8, FBXO11, RASSF8, MEX3A, CAND1, MZF1, TRAF2, LCN10, KRT16, IRF2BP2, LCN6, SLC35G6, KMT2B, VPS36, LCMT1, PDCD6IP, ELAVL1,
HSD11B1L, EIF4E2, EFR3A, FDX1, GEMIN2, RBSN, OGDH, C17orf58, MAP3K11, NDUFS1, BRD8, TSC22D2, H2BC21, NUP58, LTB4R2, NME2, IQCC, NGLY1, UBALD1, RRAGA, CCDC137, MICB, PXN, TRIM49C, NDUFC2,
DPH1, EIF2AK4, EPC1, DPM1, TEAD4, H2BC3, KIF22, UMPS, PARVA, VPS45, TUBB4A, ZC3H13, AMD1, CRX, ARHGEF7, COQ6, UCHL5, PTDSS1, NSUN4, TEAD1, SPRING1, RPUSD4, COX19, RPIA, FECH,
LIG1, DDN, PIK3CA, H2AC18, ZFAND5, FOSL1, RSAD1, ACTG1, PTAR1, FGFR1OP2, ACLY, RREB1, ASF1B, UBE2Z, ZC3H10, DIAPH3, ZFP36L1, ESRRA, CELF1, PRKCZ, SYT12, KDSR, LARP1, HNF1B, MBD3L2,
IPO5, P3H4, CS, ZFR, KRAS, C6orf47, CHTOP, OR4D9, TNPO1, SCO1, STUB1, RIF1, GPATCH1, DOCK5, COX10, ISYNA1, CTBP2, DPF2, MRPL23, PDSS2, KRTAP4-8, NDUFA10, RPRD2, TIMM17A, JUP,
OR8A1, COG7, EHBP1L1, PGP, LRRC3C, MARCHF5, WWTR1, MINDY2, CARM1, MICOS13, BRAT1, LIMS1, COX6A1, CEP55, MUS81, RBM34, SOX9, EAF1, DNAJB6, CDK2AP2, UBE2S, PITRM1, ATP5MC1, BRPF1, TRIT1,
GNG3, CFAP97D1, TWF1, CTAGE9, NDUFB3, CYP4F11, SRC, WDR59, CTU1, XYLT2, UBE2K, FIG4, FBXO28, ARF1, CBLN1, DAXX, DDX19B, PDE12, VPS4B, ATXN7L3, NDUFV2, SOX15, ILK, MSL1, DERL2,
C3orf38, GNPNAT1, MTRF1L, CPAMD8, MAP1LC3B, SLC2A1, ZNF469, NDUFB7, COA6, PTP4A2, TM7SF2, RANBP1, COX11, GTF2F1, SEMA6B, H3C8, PMM2, IPPK, CD151, KRTAP5-9, KRT6A, H2AC12, ADAT3, PTMA, COX6B1,
LSM10, LIAS, PCNX3, TEAD3, LST1, H2AC14, UXS1, CDCA3, ESPN, PEX1, ACACA, IGF2BP3, DLG5, DROSHA, TBC1D28, PIAS1, PFAS, TM2D2, RBM15, MAST3, ALDH18A1, RAB10, SMUG1, COQ7, CARS2,
CLPS, PRAMEF5, TLK2, CYFIP1, LRP5, ANKRD11, WBP1L, RNF214, H2BC10, KRTAP4-7, GTF2H2, MIEN1, DET1, KRT17, TFPT, PTPN1, MRPL51, PAICS, NDUFB9, DPM3, CYP4F2, SGPP1, ACSL3, ADAM11, NDUFAF1,
RFK, CAPRIN1, PPME1, COG6, HAP1, NDUFS3, TBC1D3F, RELA, INTS12, PARD6B, ABCD4, MLX, KRTAP4-3, H3C11, DOCK6, ARID2, ITGB1, GOLGA8R, MARK2, COP1, H4C12, TVP23C, ATIC, OPA1, DPH2,
GATAD2A, UBE4B, VAC14, HSPB9, FOXRED1, GFPT1, DIDO1, GPI, CIT, AOC3, ITGA3, COX16, VTA1, GPR137, NAGLU, FASN, KMT2A, MEIOC, CTNNA1, PUM1, FLII, KMT2D, UBE2O, HMBS, MIMS1,
CAB39, NDUFAF7, MED31, WDR83, SDHAF1, FH, KIF20A, ZPBP2, CLK2, KIF18B, OR7G2, DCPS, ERBB2, MPP3, OBP2A, NEK6, ADAR, SETD5, ASNS, RRAGC, GSDMB, LINC02875, ARMC6, VEZF1, TYMS,
RPL13A

Gene list: CFPAC-1
